Organism: Homo sapiens
Source: miEAA, GO Annotations indirect mature

microRNAs (18):
hsa-miR-1234-3p hsa-miR-181a-5p hsa-miR-181b-5p hsa-miR-181c-5p hsa-miR-181d-5p hsa-miR-21-5p hsa-miR-2467-3p hsa-miR-4262 hsa-miR-4272 hsa-miR-4721 hsa-miR-492 hsa-miR-5088-5p hsa-miR-543 hsa-miR-548at-5p hsa-miR-6735-3p hsa-miR-7107-5p hsa-miR-7109-3p hsa-miR-9-3p

microRNA set: respiratory system development (GO:0060541)
